steroid metabolic process
Sus scrofa, Gene Ontology annotations

The chemical reactions and pathways involving steroids, compounds with a 1,2,cyclopentanoperhydrophenanthrene nucleus.

Identifier: GO:0008202
Synonyms: steroid metabolism
Parent terms: is a lipid metabolic process
Child terms with annotated genes: steroid biosynthetic process (54); steroid catabolic process (15); bile acid metabolic process (14); C21-steroid hormone metabolic process (15); androgen metabolic process (17); estrogen metabolic process (16); glucocorticoid metabolic process (8); mineralocorticoid metabolic process (3); sterol metabolic process (59); vitamin D metabolic process (7); brexanolone metabolic process (2)
Aspect: biological process
Evidence codes: IBA biological aspect of ancestor; IDA direct assay; IEA electronic annotation; ISS sequence or structural similarity

Genes annotated directly (3):
- CYP17A1 (cytochrome P450 family 17 subfamily A member 1): involved in, ISS; IEA
- CYP21A1 (cytochrome P450 family 21 subfamily A member 1): involved in, ISS
- DHRS4 (dehydrogenase/reductase 4): involved in, IDA PMID:12604222; IDA PMID:19056333

Genes annotated directly: involved in, IBA (5):
- A0A8W4FKI0
- CYP2U1 (cytochrome P450 family 2 subfamily U member 1)
- CYP3A22 (cytochrome P450 family 3 subfamily A member 22)
- CYP3A227 (cytochrome P450 family 3 subfamily A member 227)
- CYP3A29 (cytochrome P450 family 3 subfamily A member 29)

Genes annotated directly: involved in, IEA (13):
- CYP24A1 (cytochrome P450 family 24 subfamily A member 1)
- CYP1B1 (cytochrome P450 family 1 subfamily B member 1)
- SRD5A1 (steroid 5 alpha-reductase 1)
- SULT2B1 (sulfotransferase family 2B member 1)
- METTL1 (methyltransferase 1, tRNA methylguanosine)
- AKR1D1 (aldo-keto reductase family 1 member D1)
- PPP1R1B (protein phosphatase 1 regulatory inhibitor subunit 1B)
- CYP2D6 (cytochrome P450 family 2 subfamily D member 6)
- CYP7B1 (cytochrome P450 family 7 subfamily B member 1)
- CYP27A1 (cytochrome P450 family 27 subfamily A member 1)
- SRD5A2 (steroid 5 alpha-reductase 2)
- RDH5 (retinol dehydrogenase 5)
- GBA2 (glucosylceramidase beta 2)

Further genes annotated to more specific terms (98):
- ABCA1 (ATP binding cassette subfamily A member 1)
- ABCA5 (ATP binding cassette subfamily A member 5)
- ABCD3 (ATP binding cassette subfamily D member 3)
- ABCG1 (ATP binding cassette subfamily G member 1)
- ACOX2 (acyl-CoA oxidase 2)
- AKR1C1 (aldo-keto reductase family 1, member C1)
- AKR1C2 (putative aldo-keto reductase family 1 member C2)
- AKR1C3 (aldo-keto reductase family 1 member C3)
- ANGPTL3 (angiopoietin like 3)
- APOA1 (apolipoprotein A1)
- APOA4 (apolipoprotein A4)
- APOA5 (apolipoprotein A5)
- APOB (apolipoprotein B)
- APOE (apolipoprotein E)
- ARV1 (ARV1 homolog, fatty acid homeostasis modulator)
- BAAT (bile acid-CoA:amino acid N-acyltransferase)
- CACNA1H (calcium voltage-gated channel subunit alpha1 H)
- CES1 (carboxylesterase 1)
- CH25H (cholesterol 25-hydroxylase)
- CHST10 (carbohydrate sulfotransferase 10)
- CLN6 (CLN6 transmembrane ER protein)
- CLN8 (CLN8 transmembrane ER and ERGIC protein)
- CYP11A1 (cytochrome P450 family 11 subfamily A member 1)
- CYP11B1
- CYP19A1 (cytochrome P450 family 19 subfamily A member 1)
- CYP19A2 (cytochrome P450 19A2)
- CYP1A2 (cytochrome P450 family 1 subfamily A member 2)
- CYP2R1 (cytochrome P450 family 2 subfamily R member 1)
- CYP39A1 (cytochrome P450 family 39 subfamily A member 1)
- CYP46A1 (cytochrome P450 family 46 subfamily A member 1)
- CYP51A1 (cytochrome P450 family 51 subfamily A member 1)
- CYP7A1 (cytochrome P450 family 7 subfamily A member 1)
- CYP8B1 (cytochrome P450 family 8 subfamily B member 1)
- DHCR24 (24-dehydrocholesterol reductase)
- DHCR7 (7-dehydrocholesterol reductase)
- DHRS9 (dehydrogenase/reductase 9)
- EBP (EBP cholestenol delta-isomerase)
- EBPL (EBP like)
- EDNRB (endothelin receptor type B)
- ERLIN2 (ER lipid raft associated 2)
- FAXDC2 (fatty acid hydroxylase domain containing 2)
- FDFT1 (farnesyl-diphosphate farnesyltransferase 1)
- FDPS (farnesyl diphosphate synthase)
- FDX1 (ferredoxin 1)
- FDXR (ferredoxin reductase)
- FGF23 (fibroblast growth factor 23)
- GBA1 (glucosylceramidase beta 1)
- GC (GC vitamin D binding protein)
- HMGCR (3-hydroxy-3-methylglutaryl-CoA reductase)
- HMGCS1 (3-hydroxy-3-methylglutaryl-CoA synthase 1)
- HSD11B1 (hydroxysteroid 11-beta dehydrogenase 1)
- HSD17B1 (hydroxysteroid 17-beta dehydrogenase 1)
- HSD17B10 (hydroxysteroid 17-beta dehydrogenase 10)
- HSD17B11 (hydroxysteroid 17-beta dehydrogenase 11)
- HSD17B2 (hydroxysteroid 17-beta dehydrogenase 2)
- HSD17B3 (hydroxysteroid 17-beta dehydrogenase 3)
- HSD17B4 (hydroxysteroid 17-beta dehydrogenase 4)
- HSD17B6 (hydroxysteroid 17-beta dehydrogenase 6)
- HSD17B7 (hydroxysteroid 17-beta dehydrogenase 7)
- HSD17B8 (hydroxysteroid 17-beta dehydrogenase 8)
- HSD3B1 (hydroxy-delta-5-steroid dehydrogenase, 3 beta- and steroid delta-isomerase 1)
- HSD3B7 (hydroxy-delta-5-steroid dehydrogenase, 3 beta- and steroid delta-isomerase 7)
- INSIG1 (insulin induced gene 1)
- INSIG2 (insulin induced gene 2)
- LBR (lamin B receptor)
- LCAT (lecithin-cholesterol acyltransferase)
- LIPE (lipase E, hormone sensitive type)
- LOC100515185 (acyl-coenzyme A amino acid N-acyltransferase 2)
- LOC100623616 (arylacetamide deacetylase)
- LOC100625049 (isopentenyl-diphosphate Delta-isomerase 1)
- LOC403333 (cytochrome P450 family 19 subfamily A member 1)
- LSS (lanosterol synthase)
- MED1 (mediator complex subunit 1)
- MSMO1 (methylsterol monooxygenase 1)
- MVD (mevalonate diphosphate decarboxylase)
- MVK (mevalonate kinase)
- NPC1 (NPC intracellular cholesterol transporter 1)
- NSDHL (NAD(P) dependent 3-beta-hydroxysteroid dehydrogenase NSDHL)
- PIP4P1 (phosphatidylinositol-4,5-bisphosphate 4-phosphatase 1)
- PMVK (phosphomevalonate kinase)
- RDH8 (retinol dehydrogenase 8)
- SC5D (sterol-C5-desaturase)
- SCAP (SREBF chaperone)
- SDR42E1 (short chain dehydrogenase/reductase family 42E, member 1)
- SDR42E2 (short chain dehydrogenase/reductase family 42E, member 2)
- SLC27A5 (solute carrier family 27 member 5)
- SOAT1 (sterol O-acyltransferase 1)
- SOAT2 (sterol O-acyltransferase 2)
- SPP1 (secreted phosphoprotein 1)
- SQLE (squalene epoxidase)
- SREBF1 (sterol regulatory element binding transcription factor 1)
- STAR (steroidogenic acute regulatory protein)
- STAT5B (signal transducer and activator of transcription 5B)
- SULT1E1 (sulfotransferase family 1E member 1)
- TM7SF2 (transmembrane 7 superfamily member 2)
- TSKU (tsukushi, small leucine rich proteoglycan)
- TSPO (translocator protein)
- YWHAH (tyrosine 3-monooxygenase/tryptophan 5-monooxygenase activation protein eta)
